cytosolic [4Fe-4S] assembly targeting complex
Xenopus tropicalis, Gene Ontology annotations

A protein complex capable of condensing two 2Fe-2S clusters into one 4Fe-4S center in the cytoplasm and nucleus. In humans it consists of MMS19, CIAO1, CIAO2A/CIAO2B, CIAO3. MMS19, CIAO1 and CIAO2A/CIAO2B form a tight 'core' complex, whereas CIAO3 is an 'external' component of this complex.

Identifier: GO:0097361
Synonyms: CIA targeting complex
Parent terms: is a intracellular protein-containing complex; is a iron-sulfur cluster assembly complex
Aspect: cellular component
Evidence codes: IBA biological aspect of ancestor; IEA electronic annotation; ISS sequence or structural similarity

Genes annotated directly (4):
- ciao1 (cytosolic iron-sulfur assembly component 1): part of, IEA; ISS
- ciao2b (cytosolic iron-sulfur assembly component 2B): part of, IEA; IBA
- ciao3 (cytosolic iron-sulfur assembly component 3): part of, ISS
- mms19 (MMS19 homolog, cytosolic iron-sulfur assembly component): part of, ISS
